Organism: Homo sapiens
Source: Human Phenotype Ontology gene annotations

Genes with this phenotype in their diseases (7):
- FAM20A (FAM20A golgi associated secretory pathway pseudokinase): Enamel-renal syndrome (ORPHA:1031, frequent); amelogenesis imperfecta type 1G (OMIM:204690)
- BSND (barttin CLCNK type accessory subunit beta): Bartter syndrome type 4 (ORPHA:89938, very frequent); Bartter disease type 4A (OMIM:602522, 1/1)
- CEP290 (centrosomal protein 290): Joubert syndrome 5 (OMIM:610188)
- CLCNKA (chloride voltage-gated channel Ka): Bartter syndrome type 4 (ORPHA:89938, very frequent)
- SEC61A1 (SEC61 translocon subunit alpha 1): hyperuricemic nephropathy, familial juvenile type 4 (OMIM:617056, 1/1)
- CLCNKB (chloride voltage-gated channel Kb): Bartter syndrome type 4 (ORPHA:89938, very frequent)
- NPHP1 (nephrocystin 1): Senior-Loken syndrome 1 (OMIM:266900, 3/8)

Phenotype: Impaired renal concentrating ability
A defect in the ability to concentrate the urine.
Identifier: HP:0004727
Synonyms: Urine concentrating defect; Urine concentration defect
Parent terms: is a Abnormal renal tubular resorption
